# Cancer stem cell, Intestine, Colorectal Cancer

Organism: Homo sapiens
Source: CellMarker 2.0
Tissue: Intestine
Condition: Colorectal Cancer

Marker genes (6):
- ALCAM (activated leukocyte cell adhesion molecule): reported as CD166; experiment (PMID 20826154); review (PMID 34272152)
- CD44 (CD44 molecule (IN blood group)): experiment (PMID 33323965, 33482915); review (PMID 34272152)
- CD44v6: experiment (PMID 30895943)
- LGR5 (leucine rich repeat containing G protein-coupled receptor 5): experiment (PMID 33323965)
- NECTIN3 (nectin cell adhesion molecule 3): reported as CD113; experiment (PMID 33323965)
- PROM1 (prominin 1): reported as CD133; experiment (PMID 33323965, 33482915); review (PMID 34272152)

Papers: Characterization of the intestinal cancer stem cell marker CD166 in the human and mouse gastrointestinal tract. Gastroenterology 2010 (PMID 20826154) | Cancer stem cell-associated miRNAs serve as prognostic biomarkers in colorectal cancer. JCI insight 2019 (PMID 30895943) | G9a controls pluripotent-like identity and tumor-initiating function in human colorectal cancer. Oncogene 2020 (PMID 33323965) | SOX4 maintains the stemness of cancer cells via transcriptionally enhancing HDAC1 revealed by comparative proteomics study. Cell & bioscience 2021 (PMID 33482915) | ALCAM/CD166: A pleiotropic mediator of cell adhesion, stemness and cancer progression. Cytokine & growth factor reviews 2021 (PMID 34272152)
